Organism: Homo sapiens
Source: Human Phenotype Ontology gene annotations

Genes with this phenotype in their diseases (1):
- MVK (mevalonate kinase): mevalonic aciduria (OMIM:610377)

Phenotype: Normocytic hypoplastic anemia
A type of hypoplastic anemia in which the erythrocytes have a normal cell volume (the mean corpuscular volume is within normal limits).
Identifier: HP:0004819
Synonyms: Normocytic hypoplastic anaemia
Parent terms: is a Hypoplastic anemia
